hsa-miR-513a-3p
Homo sapiens, Harmonizome dataset TargetScan Predicted Conserved microRNA Targets

Link: http://www.targetscan.org/cgi-bin/targetscan/vert_70/targetscan.cgi?mirg=hsa-miR-513a-3p
Set type: microRNA
Association: target gene-microRNA associations predicted using conserved miRNA seed sequences
Measurement: association by computational motif search

Genes (746):
ELF2 PSD2 TOP2B LUZP4 HPSE2 SIRAL1 NXT2 BCL2L13 NRIP1 NCOA1 SSTR1 RETSAT CERK SMARCA1 XBP1 ZCCHC9 MAL2 EPHA5 SNX15 LRRC4C CASZ1 PITPNB LRRC3B JPH4 DNER
SLC9D1 ITGA4 FIP1L1 NKTR ERLIN2 C4orf46 TIMM8B ATXN7L1 HP1BP3 COL6A3 KRT12 HOXA1 RNF103 XPA TTC28 RANBP9 PFKFB3 ZFC3H1 MDM2 MYO5B POLH MSX1 LEPROT CDK17 LRP11
ZNF654 TRIM13 ZNF287 SLC7A11 SLC6A9 ARHGEF9 PBX2 RNF146 FGF2 LHFPL3 MYCN FST NOP2 SP3 DENR TMEM59 CXADR ANKRD7 NUDT11 FBXW7 RNF44 FZD3 ESCO1 MATR3 LIN54
ZNF646 WASL SLC9A2 PLCB3 ZNF24 STYX LHX8 TDP1 EIF4A2 FSTL5 CELF2 SLC30A5 PCDH8 CCDC24 PDZD7 SNAP29 CLDN12 U2SURP BCLAF1 PDIK1L HDX TRIP12 P4HB FAM228A LHCGR
MAP3K20 C21orf91 TNFAIP3 USF3 GCNT1 ARHGAP31 COXFA4L3 MACIR USP13 PEX5 PRR14L KAT6A AMTN NUFIP2 ELOC ATP11C IQCK ME2 CTR9 MARK2 FKBP1A PER3 TMEM35A SSX2IP LRIG1
PDE8A SMARCA5 MAFK PCDH11Y NSRP1 RBM19 PRP4K XPO5 TCF12 TSC22D3 ABRAXAS2 CCDC47 FUT9 TBX3 PCDH11X CHFR CPNE4 PPP4R3A STX1A SF1 LCORL HEMK2 NUP153 ENKUR ELL2
ZFP28 NPTX2 SNX14 DACH1 SERINC5 TANC1 IGFBP2 XPO1 ELAVL2 B2M BCL11A TJAP1 ZNF830 OPCML GSR ZNF335 NADK2 MEIOC PPM1E CA6 TSC22D1 SPRYD7 FBXL7 SNCA CHODL
TMEM38B HIRA MRM2 RBM4B NTRK2 BOLL DR1 HOOK3 SKA2 FAM81A GNAI3 TRAF6 NOLC1 MICU3 MYCBP2 CTDSPL2 PTP4A1 BLTP3A CD55 EFNB3 DDX3X MYCL NDFIP1 QSOX2 PFKFB2
KIF1B NOTCH2 SLFN5 BTBD7 TMEM97 SULT4A1 TMEM184A PKP2 MTMR12 USP34 SLC2A13 CITED2 VDAC3 ZMYND11 TMEM65 VIL1 TC2N MAB21L1 PCDH18 SMIM14 TCF20 PPP4R1 RWDD4 SPCS2 C8orf44
LYRM1 CHD7 ZNF148 LUC7L2 WWC3 TNFSF13B LMOD3 NFIX MEGF9 CNTNAP2 NDFIP2 FBXL3 KLHL28 CFAP97 NEDD4 BPNT2 SYNGAP1 NAB1 OCLN SKIDA1 TFDP2 PRDM16 FUBP1 DLX1 MAP3K2
EIF4G1 SLC35D1 MYCT1 PNPLA8 MEIS1 GASK1B HOXC11 B4GALNT4 GRIK2 CCDC117 ECM2 RHOU SRSF6 EXOC5 SFMBT2 KCNE4 MCCC2 CREG2 PPP6C C3orf38 PCSK2 STX16 TMOD2 CREB1 RFC1
CEACAM1 CCDC50 DSEL RNF122 FLVCR1 PERP KLF3 FSTL4 NPL KDM6A SLC8A1 DLD PIGK CCPG1 KLF6 RYBP GPT2 SHISA2 SMAD7 TCEANC2 ISG20L2 KCNIP4 FAM133B GLUD1 RBMS2
BCL11B AHDC1 EWSR1 SC5D KICS2 TSHZ3 RPS6KA3 DAZ3 DAZ2 DAZ4 DAZ1 TTBK2 DPP10 NHLRC1 RAP2A CALCR RAP2C AFF4 CDK19 SLC26A2 PUS7L KCNK2 FJX1 TRIQK SLC30A6
SHANK3 MLEC IER5L MCOLN2 LRATD1 PDK3 DHX38 RGS2 ESYT2 GABRB3 EED KLF13 LRRC58 TET2 MAPK6 LARP4 STARD13 ABCB10 TMF1 HMGB1 CNTN3 NAB2 KMT5B VGLL4 COMMD6
PURA DICER1 MSC KANSL1 SLC5A3 FAM241A RSKR LRRC8C DAZL SRRM1 SLC20A2 EI24 MPHOSPH8 TNFSF15 SAMTOR LRRC4 KY TSC1 HSD11B1 SRC ANKRD17 AGFG1 KCNMA1 BTG1 SMARCAD1
RHBDL3 EIF2AK4 USP21 UBR7 NOX1 RAVER2 TMTC1 GDA PIGX USP31 MTDH TNPO3 NRF1 PFN2 LRRC7 TOR1AIP1 GHR EML1 CHST1 UBR1 TSLIG3C CCDC178 MAP9 ZC3H12C IGSF11
DLC1 SUZ12 PBRM1 MYH10 MED15 PATL1 STAT3 NOVA1 GATA4 DSC2 DLAT STAM HIPK1 RREB1 FOXO1 FZD2 CBL RAB6B ZMAT3 DACT1 HDGFL3 RASGRP4 FBXW11 NRARP PPP1R3D
ARHGAP42 MORC3 RMI1 UBE2L3 TRDMT1 GRIP1 DRAP1 MTF1 HEXIM1 EGR1 OSBPL9 TBC1D12 SLC25A43 ZCCHC14 PDE4D SNX30 SANBR IRF2 NEBL ZC3H7B ZNF618 SMC5 PAFAH1B1 GGNBP2 LRP12
RNF115 DOCK7 SORL1 MAP3K1 PCDH19 JMJD1C YWHAZ VAPB PCLAF KGD4 CAPRIN1 GABRA1 ERLIN1 PPP3CA ZC2HC1A DPYSL2 PDGFRA UBAP2L TEP1 AFTPH NXPE3 MPPED2 YTHDC1 SGIP1 DIP2B
SGMS2 PSTPIP2 MEIS2 LRP4 MKRN2 EDA ZFHX4 GPCPD1 BTK CNST TNRC6B NEUROG2 BAGE2 BAGE3 WWC1 POLR2F BAZ2A ITGB8 BRIP1 FGF9 SPATS2 LRRFIP2 DMD SOX5 HTT
CALB1 NYAP2 ATP2B3 IRS2 SP2 STAMBP KCTD3 MSN COMT FAM20B SYPL1 USP22 EBF3 SLC7A14 MRPS23 ZNF831 FAM133A STXBP5L THRB KCNT2 NUDT12 HVCN1 RIF1 VTI1A IDS
SCN5A TET3 TSHZ1 SRSF1 TMEM200B UBE2K ZFAND5 TRMT9B PARD6B SOBP TMEM242 HIPK2 CDK1 TWF1 CSNK1A1 VPS35 PTPRZ1 CNOT6L ASCL1 ZNF507 MFHAS1 POM121C GATA3 CLTC GRIA4
KHDRBS2 NPAS3 SREK1IP1 CTNND2 LINC02872 UBN2 CACNB2 POM121 FMR1 FBN1 WDHD1 NIPBL MRTFB CMTM4 TARS3 TIMP3 PLCL1 MARCHF7 COPS2 JMY PAPPA KLHL32 TMEM33 USP46 MTMR9
CREBRF SHOX2 STAG3L4 S1PR3 IKZF2 ENGASE NHS PDP2 ARFGEF3 MGAT4A CCDC148 ZFP14 PTEN RNF168 GLI2 TMEM41B QKI RBM12 NRXN1 RIC3 DMRT1 ORC4 SPIN3 B4GALT5 CPEB2
SPART FEM1C CD44 CNOT1 SERTAD2 FRMPD4 ZFP91 ZNF516 STRN PRPF40A HIF1AN SESTD1 ARID2 ZBTB7A ZMYM2 PABIR3 TIA1 EPC2 LRP6 PPARGC1A RC3H1 NUS1 RABL3 NSL1 EIF4E
NEUROD4 ANK3 CPD CENPP HSDL1 GK SPIRE1 PRICKLE1 MAPK1IP1L DENND1B PPP1R9A CARF CREBZF ATXN3 SETBP1 FOXN4 MOB3B MIER1 ZNF518A AGL LGI2 MBNL1 ZBTB43 SAMD8 ESRRG
RASAL2 FLT1 NIPA2 ZBTB21 NABP1 PURB TLCD4 DYRK2 NFAT5 IGF1 SLAIN2 LUZP2 TRPM7 GAREM1 FUT4 ZNF518B LAMC1 RICTOR DYRK1A SLC12A2 SRSF12 MCL1 RASSF8 SPIN4 DCX
IPPK GRK3 MEX3A TRAPPC10 PTGR3 RETREG3 NFYA MED13 C18orf54 FOXN3 XPO4 TMEM135 ADAT2 LPP CACNA1E PELI2 H3-3B COG5 MAF OPN5 TGFBR3 IPO5 CDC73 SH3PXD2A ZIC1
ITPR2 WNK3 SPN SLF2 ZBTB41 TSHZ2 C11orf87 GEN1 SLC30A8 KCMF1 PRTG MAPK1 IL17RD ITGAV RUNX1 REPS2 LRRC8B LDLRAD4 CLLU1 ACADSB ANTXR2 PTPN3 FGF5 SHANK2 HAPLN1
AGPAT5 CUL3 SP1 NFIB CACNA1C GSPT1 SPCS3 MIMS1 DNAL1 SMG1 TENT4B ST8SIA4 ZNF652 TOR1AIP2 KPNA4 ENAH RORA AGPS ST6GAL2 GPR85 CCDC141
